Organism: Homo sapiens
Source: KEA3, STRING library
Content: functional partners from STRING

Associated proteins (634):
HES3, EIF2AK3, SLTM, DUSP28, DVL1, TSPYL5, RIPK4, COLGALT1, TGOLN2, PPIAL4G, KL, MAPT, TUBA4A, HDGF, CDC14B, FOXK1, EIF3E, H3C7, TSPYL4, PPIAL4A, UBXN7, CHPF2, NCOA2, E2F6, VANGL1,
ILK, BAZ1B, RGS18, CBX3, EPC2, ORC2, CAMK2D, TUBB8B, TUBB1, NPAS2, RIOK1, TIMELESS, HES1, MACROH2A1, RECQL, SPCS2, NAXE, SEC24D, WIZ, CDC27, LIMS1, PPM1D, HSF5, CAMKK2, MAPK11,
ERBB3, H3C14, DDX27, PNO1, DDX52, KLHDC1, CSNK1G2, RNASEL, DUSP3, EPHB3, H3C3, PHF1, MXI1, NR2E1, CHEK2, LRWD1, CDK18, PKN3, TRMT1L, ASPM, HES6, BRDT, PPM1L, CDK2, PPM1K,
PRKACG, AXIN2, ZC3H11A, DDX4, ESPL1, STYX, RPL35, RGS7, DYRK2, CDKL5, ZNF322, JAK3, H4C11, PPEF1, H4C2, RASAL3, TSPYL2, LTV1, CASK, VRK1, DDX31, H4C5, PASK, H3-3A, GSK3B,
COPB1, HELT, HSPA4, CSNK2B, GAS2, ANKLE2, GNB1, BTRC, BDKRB1, LEMD3, RGS2, CKMT1B, PIP4K2C, NDUFS3, NSA2, RGS16, TSPYL6, PIP5K1C, DBF4, ELP3, NEK9, MAP4K4, H3C13, BANF2, RAB12,
PTK7, HEYL, EEF1D, H3C1, PI4KB, DYNC1H1, MORC2, ABCB4, TAOK3, CDK4, ABCB5, PIP5K1A, KSR1, MST1R, VPS39, LATS1, NSMF, EIF2AK1, MOB3C, MAPK3, PPID, UBR2, PLCD4, H3C12, DOHH,
GNB3, RGS5, SEC24C, PPP5C, RGS6, STK11, TUBA1C, ALYREF, ROR2, DPH3, EVI5, DBF4B, MECP2, VAMP7, PPP6R2, SMC3, CWC27, SRPK2, EIF2AK4, HES7, PALS2, RPS20, WDR64, RABEPK, SP4,
CHEK1, POLR3A, PRKAR2A, NCAPH, PPIAL4F, CDC7, MAPK14, AKAP12, JAK1, MAD1L1, TOP2B, TUBB4B, YJEFN3, NFYA, MXD4, DDX6, RGS20, AP1B1, TAB1, PER2, RPS3, SLC2A12, CRY2, RGS17, BYSL,
CAB39, ME2, PPP3CB, PPP5D1P, CRY1, RYK, CAMK2B, DDX1, SDCBP, CSNK2A1, GALNT2, PPP4C, HEY2, EMILIN2, PPP3CA, SEC23B, PRKCD, PTPN5, TUBE1, PPP6R1, TAF4, TXNDC5, SETSIP, DVL2, NCOA1,
DDX17, NES, BSDC1, TUBA8, DDX5, PCYT1A, PATL2, MTX1, MRPL15, CREB1, IARS2, MAP3K19, RAN, DARS1, ABL1, KIF11, MAPK6, SET, FER, DAB2IP, PRKCH, CENPA, TUBB4A, EPGN, MAP2K1,
TTK, PPP3CC, ARNT2, GEMIN2, PPP1CC, NPEPPS, SOD1, BHLHE40, CDK17, LARS1, GNB4, MLKL, STK26, PRR12, ATR, SEC24A, DUSP7, RGS19, ZBTB35, PPP1CB, XRN2, PREB, CHKA, PIKFYVE, BMAL1,
CDK3, STK16, HFE, CDK16, RGP1, RPF2, CDK1, DVL3, PRKAR1A, AXIN1, PCNA, KRT34, AP4B1, EIF3H, SLC5A1, STYXL1, SSH3, MAP2K7, PPP2R5A, NAA38, RGS9, SEC24B, H4C15, RGS14, H3C15,
TUBA1A, PIP4K2A, GON4L, RPL32, PRKG1, MON1A, TUBB6, AP2B1, TUBAL3, TRIP12, CSNK2A2, KTI12, VPS13D, A1BG-AS1, ILKAP, PKN2, SELENOT, SMARCA5, PPP2CB, CKMT1A, GARRE1, FBLIM1, ALG11, PIP5K1B, TP53BP1,
RBM4B, HES2, PLCH1, ARHGEF2, FOXK2, HTT, NOB1, WNK1, PPEF2, RPL14, TSR1, TP53RK, PPIL4, H3C4, BHLHE41, TRIB1, DCP2, RBM14-RBM4, TUBA3E, GUCY2C, PAN3, PPM1F, H4C1, CDK14, GNB5,
PRKAR1B, DDX55, H3-4, RBM4, STK24, TTBK1, USO1, VANGL2, FBXO42, DUSP4, CLOCK, PPP2R5B, PPP6C, PPIL6, WDR6, GNL3L, VPS16, SLC2A6, SPIN1, TUBB2A, TBCE, EMD, DUSP26, NUP188, CLK4,
CDK5, PTPRR, KLHDC9, BAZ1A, RBBP7, CSNK1G1, ABCB1, MAPK8IP3, TAF4B, MPP2, L3MBTL2, SLC2A13, PARS2, TUBG2, ABCF1, TTBK2, PPIAL4D, ZNF184, EMILIN1, MAST1, RGS4, SEC31B, RGS1, TOP2A, COQ8A,
SRD5A1, TRIM24, ZNF512B, LSM8, SSH1, DDX54, TFDP1, RGS8, ANKRD33, SRPK1, DHX38, CALM3, PER3, FRK, TUBB2B, SEC23A, EIF6, MAP3K2, H4C13, CDK6, MAPK12, SPATA20, H3-5, YME1L1, MAPK7,
TTN, PPP2R5D, PRKCQ, H4C9, L3MBTL3, RASAL2, ZNF524, H3C10, NF1, DUSP5, TUBG1, PPP2R5C, NCOA3, HES4, BTAF1, DDX21, TIMCC, H4C8, PSTK, NKRF, TGFBRAP1, LATS2, GM2A, PPP2CA, ROR1,
CDK15, ATM, VWA1, LEKR1, NCLN, H3-7, POLR2A, PYHIN1, H3C11, RPL36AL, VRK2, PPIF, PPM1E, MAPK1, ZNF407, PATL1, NOP53, SLC2A8, CAMKK1, TUBA3C, PRKAR2B, MAP4K2, CCNB1, USP37, CSNK2A3,
NFYB, TUBB8, STRADA, BMS1, POLR3E, DSG1, PRKG2, CNBP, NKTR, RABGAP1, DDX10, CKAP5, LAS1L, POLR1A, CDK13, PIP5KL1, BMAL2, SAE1, TP53, HOXD13, PER1, SUGP2, EDC3, NTRK2, RPL22L1,
EPHB2, RGS11, VPS11, AP3B1, MTERF1, PCYT2, ELP2, SMARCA1, TUBA1B, RGS13, JAK2, ABCB11, MON1B, MAPK8IP1, CNBD2, VPS41, TUBB, PTPDC1, H4C16, UBR1, DDX51, SOD3, PPP2R5E, MAP3K14, KCTD19,
DDX59, CIMAP2, PPIA, RGS12, H4C7, MNDA, GPR149, TYK2, PIP4K2B, HASPIN, PRKCE, UBR4, H3-3B, GAK, RGS21, H3C8, KLHDC2, HECTD4, TOMM22, RIPK3, TLK1, SAR1B, XPNPEP3, PNKP, TAF5L,
TDRD12, NEUROD6, TRMT112, MAPK8, PRKACA, LRRK2, JUN, TRIB3, FBXW11, RASA1, RGS3, TUBA3D, PPIH, CSNK1G3, MAPK13, ELP1, LAMTOR3, RGS10, ANKRD40, RPAP3, TPR, TPO, NUP153, PPP1CA, EPHA1,
KLHDC10, H4C6, H3C6, H4C3, BANF1, GSK3A, NDUFAF3, MAN2C1, LRRC3B, ARNT, VBP1, NEK2, PPIL2, RANBP2, DDX18, FES, MAP3K3, GNB2, DUSP6, AP3B2, H3C2, HEY1, TLK2, SLC2A10, IPO7,
DUSP9, FOXN2, RIOK2, PKN1, PPIG, H4C14, RPS26, POLDIP3, PRKX, ATF7, PLCH2, RAF1, PCYT1B, CNTRL, DDX50, SEC31A, TSPYL1, H4C4, PPP6R3, SYNGAP1, TUBD1, NPR1, GRID2IP, H4C12, TEN1-CDK3,
SAR1A, DDX3X, ABRACL, PRKACB, TRRAP, NLE1, PP2D1, VPS18, CDC14A

Kinase: VRK3 (VRK serine/threonine kinase 3)
